# intermediate stratum of r6Tr

Organism: Mus musculus (genes given as human orthologs)
Source: Harmonizome dataset Allen Brain Atlas Adult Mouse Brain Tissue Gene Expression Profiles
Set type: tissue
Association: gene-tissue associations by differential expression of gene across tissues
Measurement: gene expression by in situ hybridization

High expression (316):
ACAD11 TTI2 MRGPRF KLHDC7A ASB14 TYW2 GMPR DIS3 PIGO CCDC68 NUP54 EPHB2 SLCO2B1 QTRT2 TEKT5 TMEM102 GLIS2 KRT13 CREB3L2 CEP290 DDX52 ZBTB25 SLC37A4 SAXO6 PUS7L
NOD1 ADAM23 G6PC2 NSD1 SYT3 ARB2A RNF223 GPATCH11 FKBP2 SEC14L4 CLDN14 UBE2R2 TRIM72 DCP2 DDX51 GPR107 PAX8 URB2 CHMP3 PCSK7 PSTK ZNF326 MTPAP LYSMD1 TMEM86B
EPC2 BTBD2 KCND1 PLCB3 TERB2 GP6 POLRMT COMTD1 JAKMIP2 CD151 CSNK1G2 CHAT MPLKIP POLH NKRF DIPK1A NARS1 BEND6 MRPL47 HIKESHI TIMM9 SMAD6 LOC390937 SCGB3A1 SS18L2
SFTPC SLC7A7 ASIC5 WDR7 MFSD8 SCAMP1 GPR143 COL14A1 OR13G1 DCUN1D4 UBR1 LIN54 SOWAHD MMP21 KLF8 FMO3 BPIFC GNE CDK2AP1 PTGES3 SGCB ZDHHC1 ZSCAN22 RND1 N4BP2
TMEM87A SYNCRIP ENO3 PACRG PNKD LSM4 MAGEA11 AKTIP GLRA4 ITPR3 EIF4B PAIP2B HDX SLC9D1 ALKBH6 SCAPER MARF1 KCNJ1 TREX2 LOC101928761 DSCC1 MRPL20 PPL TM2D1 TRARG1
HPD MSH2 CASP14 RUVBL2 EHMT2 PARP16 ZC2HC1A KPNA1 DOK3 CRYGB THEM6 CMPK2 WDR81 SIGMAR1 SALL4 FLNC C5orf47 CD55 FBXO7 RFK TMEM25 SPINK5 SLURP1 TGM1 IHH
WDR5B TCAIM NR1H2 LIPE LSM3 ADAM9 GSTM3 CPN2 FERMT3 NAALADL1 TAS2R60 GJA3 DTX2 FBXO5 SIT1 PFN3 OOEP ANXA2 RGP1 LRRC61 RARRES1 SMU1 EHF STAR SLC9A7
TMEM260 HSPB2 TNK2 SPAST HAGHL LRP2 STPG3 ZNF519 MOB2 CCDC102A GGA3 KCNQ4 BBS2 LSG1 P2RY2 DPCD LRRC75B NAP1L4 IL7 USP33 SGCA STK31 KCTD15 HTRA4 DNAJC25
MRPL22 SURF2 SIAH3 CA1 EDA2R FTSJ1 HJURP DBX2 SMS MRE11 ZNF444 TIGD4 E2F6 DTWD2 NINJ1 UFSP2 APOBR CAPRIN1 GLRB TTC33 SLC27A2 OR11A1 CD2AP CELSR2 DOP1B
TMEM80 AEN NXPE3 CRYGN STEAP4 ADAM7 AOC2 ZBTB1 PEX14 PHOX2B THNSL1 FAM120B ZMYM1 EPRS1 ADAMTS17 SPDYA HACD4 ABCF1 NUPR2 BABAM2 MRPS10 CAMKK1 SMIM19 TNNI1 SNIP1
RNF157 DMRT3 CEP250 AGPS MRPL51 SI POC5 HOXC10 GPR18 CYP7A1 LMAN2 ABCB9 TRADD SCN1A APMAP ZGRF1 FARSA FARSB NAP1L2 MRPS35 ALMS1 HSCB AMER1 USP48 ERICH6B
GLB1L3 GALNT12 GPR157 BEST2 LGI3 TTK ADAM33 RPAIN ATIC RARS1 ZNF511 MRPL10 EIF5 ARL4C NKIRAS1 CPNE1 MRPS12 NIPA1 SKP1 MMP13 BIN1 CIDEC TSSK3 UBLCP1 MRPS22
APLP1 POPDC3 SLC39A11 KNOP1 PLD1 VPS41 MIEN1 FASTKD1 FAIM2 TATDN1 STAM PRCP ZC3HC1 IFFO1 PAX2 FGFR1

Low expression (298):
PCDHGA6, NPFF, HK3, SLC35F4, LZIC, TPD52, FRMPD2, ASPN, TMEM95, FXYD1, PRRC1, CYP7B1, EIF4EBP1, CLDN18, CYYR1, GPR132, OSGEP, CIMIP6, PNLIPRP2, SYTL4, C16orf96, SCARF1, TTLL6, CHD1, SERPINA7,
CSF2RA, SPNS3, LGR6, SLC25A35, C8orf76, TOM1L1, LSR, TMEM119, FOS, RGMA, EPOR, ACSS1, MYOM3, WIPF1, SELENOV, C11orf91, OSBPL3, PIP5K1A, FBXW4, C3orf52, ALOX12, OR52I2, TBC1D21, SMAD2, PCCA,
SLC1A3, UGT2A2, CDC6, CES4A, OR5J2, SUCLG2, CCL25, FSHR, XRCC4, AQR, C1QTNF2, GPR26, ZPLD1, CD19, GPR146, RIPOR2, LCN10, ACVR2A, SH3YL1, CATSPERG, GPR161, MAD2L1, GOLGA2, NUPR1, OR6A2,
WFDC1, CCN1, PRSS57, FBXO48, ALG3, CNTNAP3, LLGL2, TXNDC2, CCNG1, CCBE1, FCSK, TRPC7, APOLD1, PPRC1, PCDHGA7, IGFBP1, AKT2, RAI14, BICDL2, CASP7, SAP30BP, ARL4A, GLCE, LYPLAL1, SPAG8,
RNF169, CD79A, SLC9A3, ALDH6A1, RBPMS, KIF4A, C1QC, OXCT1, SLC25A38, FCER1G, MCM3, PDX1, UCMA, HM13, CXCL12, BTNL2, XPO1, CFAP95, GPX7, RTCB, LOC102288414, GPR20, PCDHA2, KRI1, RGL3,
RTP2, SNX33, RBBP8, VWA3A, SRSF9, SLC2A13, GRM1, ZNF354A, GPRC6A, RCN3, IYD, FAM162B, SLCO2A1, TMEM168, OTUB2, KCNG3, LYSMD3, LRRC3B, PRR14, SLC12A7, FANCC, ICAM2, BORCS7, SLC66A2, F3,
DAPP1, MFSD11, TNFAIP2, GPR15, SMAGP, OCIAD2, IL10RB, PNPLA1, CYBB, CHP2, LRG1, KDM3A, CTDSPL, MYOD1, OPN1LW, ATF5, SMTN, RHOBTB2, CYP4F12, MYO1B, SDC3, ILK, MMP14, SPHK2, ACOX1,
AKR1C4, TRPC3, NOS3, CBY1, ZNF565, COMMD3-BMI1, ERG, LY6G6C, RDH5, CLDN8, RTL6, SUCO, LAMC1, SURF4, CAV3, SLC26A11, OIT3, AGMO, COL8A2, LYRM9, SH2D4B, FERMT1, WLS, ZKSCAN5, ZIC2,
FBLIM1, MAST3, OPN3, USP2, EMC2, NNMT, HOXB1, AS3MT, MAP7D3, NUBP2, ANG, CCNYL1, FERRY3, DNASE1L3, FOXF2, SMTNL2, TSNAX, IFT56, MCFD2, IFT38, HPDL, PSMB10, SH3BP2, DCST1, SEC63,
GLDC, NR3C1, SERGEF, ZFPM2, RAG1, EMP3, BPIFB2, UNK, IRX1, ZNF280B, ARL11, SLC26A2, CRYM, ZNF865, FAT4, PCDHGC3, RSBN1, OR4K2, PRSS33, ANAPC16, UBE2T, IFI44L, CFAP141, CTSG, KRT40,
MARCKSL1, ESYT2, C1QTNF9B, SLC39A1, SOX4, CASP2, LURAP1, ZFP36L1, SLC9A5, ACYP1, LYG2, KANK3, BEX4, C3AR1, ISX, DPY19L3, CD300E, GBP5, SNX15, ABCB7, FAM107A, NEDD8, GDA, PDZD11, NRAP,
RFLNB, DDO, KCNE3, PAX6, RGS8, POLR1G, MPZL3, SLC6A20, TWIST2, DSTN, DNMT3L, HOXA9, GPC6, LAG3, LAMA4, SDCCAG8, MAOB, HAO2, GLI2, SMC1B, RPP25L, MPPED2, CLCN1
